Organism: Homo sapiens
Source: DrugCentral

Targets (8):
- F10 (coagulation factor X): pKi 5.43; enzyme
- F11 (coagulation factor XI): pIC50 4.7; enzyme
- F2 (coagulation factor II, thrombin): inhibitor; mechanism of action; pKi 6.432; enzyme
- F7 (coagulation factor VII): pIC50 5.48; enzyme
- PLAT (plasminogen activator, tissue type): pKi 5.82; enzyme
- PLAU (plasminogen activator, urokinase): pKi 5.2; enzyme
- PLG (plasminogen): pKi 5.74; enzyme
- PROC (protein C, inactivator of coagulation factors Va and VIIIa): pIC50 5.89; enzyme

Compound: ximelagatran
